# cataract 39 multiple types

Organism: Rattus norvegicus
Source: Alliance of Genome Resources disease annotations
Evidence codes: IEA electronic annotation

A cataract that has material basis in heterozygous mutation in the CRYGB gene on chromosome 2q34.

Associated genes (1):
- Crygb (crystallin, gamma B): implicated via orthology, IEA based on CRYGB (Hsa), Crygb (Mmu)

Identifier: DOID:0110236
Synonyms: autosomal dominant cataract 39 multiple types; autosomal dominant cataract, multiple types 2; CTRCT39
Parent terms: is a autosomal dominant disease; is a cataract
